Organism: Xenopus tropicalis
Source: Gene Ontology annotations
Aspect: biological process
Evidence codes: IBA biological aspect of ancestor; IEA electronic annotation; ISS sequence or structural similarity

Genes annotated directly (8):
- alg11 (ALG11, alpha-1,2-mannosyltransferase): acts upstream of or within, ISS
- ddost (dolichyl-diphosphooligosaccharide--protein glycosyltransferase subunit (non-catalytic)): acts upstream of or within, IEA
- dolpp1 (dolichyldiphosphatase 1): acts upstream of or within, IEA | involved in, IBA
- fut8 (fucosyltransferase 8 (alpha (1,6) fucosyltransferase)): acts upstream of or within, ISS | involved in, IBA
- mogs (mannosyl-oligosaccharide glucosidase): acts upstream of or within, IEA | involved in, IBA
- rft1 (RFT1 homolog): acts upstream of or within, ISS
- rpn2 (ribophorin II): acts upstream of or within, IEA | involved in, IBA
- stt3a (STT3A, subunit of the oligosaccharyltransferase complex (catalytic)): acts upstream of or within, ISS | involved in, IBA

Genes annotated directly: involved in, IBA (27):
- alg10 (ALG10, alpha-1,2-glucosyltransferase)
- alg12 (ALG12, alpha-1,6-mannosyltransferase)
- alg9 (ALG9, alpha-1,2-mannosyltransferase)
- b4galt1 (UDP-Gal:betaGlcNAc beta 1,4- galactosyltransferase, polypeptide 1, gene 1)
- b4galt1.2 (UDP-Gal:betaGlcNAc beta 1,4- galactosyltransferase, polypeptide 1, gene 2)
- b4galt1l (beta-1,4-galactosyltransferase 1-like)
- dad1 (defender against cell death 1)
- krtcap2 (keratinocyte associated protein 2)
- magt1 (magnesium transporter 1)
- mgat1 (mannosyl (alpha-1,3-)-glycoprotein beta-1,2-N-acetylglucosaminyltransferase)
- mgat2 (mannosyl (alpha-1,6-)-glycoprotein beta-1,2-N-acetylglucosaminyltransferase)
- mgat2l (alpha-1,6-mannosyl-glycoprotein 2-beta-N-acetylglucosaminyltransferase like)
- mgat4b (alpha-1,3-mannosyl-glycoprotein 4-beta-N-acetylglucosaminyltransferase B)
- mgat4c (MGAT4 family member C)
- mgat4d (alpha-1,3-mannosyl-glycoprotein 4-beta-N-acetylglucosaminyltransferase D)
- mgat4g (MGAT4 family member G)
- mgat5 (alpha-1,6-mannosylglycoprotein 6-beta-N-acetylglucosaminyltransferase)
- mgat5b (alpha-1,6-mannosylglycoprotein 6-beta-N-acetylglucosaminyltransferase B)
- ostc (oligosaccharyltransferase complex subunit (non-catalytic))
- pmm1 (phosphomannomutase 1)
- pmm2 (phosphomannomutase 2)
- rpn1 (ribophorin I)
- st6gal1 (ST6 beta-galactosamide alpha-2,6-sialyltranferase 1)
- stt3b (STT3B, catalytic subunit of the oligosaccharyltransferase complex)
- tusc3 (tumor suppressor candidate 3)
- uggt1 (UDP-glucose glycoprotein glucosyltransferase 1)
- uggt2 (UDP-glucose glycoprotein glucosyltransferase 2)

Further genes annotated to more specific terms (25):
alg13l, alg14, alg2, alg5, alg6, alg8, dpagt1, dpm1, engase, ganab, ganc, gnptab, man2a1, man2a2, mgat4a, pofut3, pofut4, prkcsh, srd5a3, st8sia1, st8sia2, st8sia3, st8sia4, st8sia5, st8sia6

GO term: protein N-linked glycosylation
A protein glycosylation process in which a carbohydrate or carbohydrate derivative unit is added to a protein via the N4 atom of an asparagine residue.
Identifier: GO:0006487
Synonyms: protein amino acid N-linked glycosylation
Parent terms: is a glycoprotein biosynthetic process
Child terms with annotated genes: dolichol-linked oligosaccharide biosynthetic process (12); N-glycan processing (16)
